Organism: Mus musculus
Source: Enrichr library TargetScan microRNA 2017
Set type: predicted targets of a microRNA
Resource: http://www.targetscan.org/

Genes (1285):
Ubr4, Gast, Marveld1, Slc12a2, Grm6, Pop1, Ptprd, Myo7a, Siae, Mob3b, SLC35E2B, Pik3c2b, Mbnl3, Kbtbd6, Mlxip, Fam120aos, St7l, Nav1, Etv5, Trmt61a, Gtpbp8, Camkv, Irs1, Zfp609, Pdzd2,
Chst11, Plekhh2, Crnkl1, Tgfa, Gtf2h5, Shisa6, Cyp1b1, Tbkbp1, Slc6a14, Urb1, Scrn1, Bmp8a, Ago4, Dok6, Art4, Abl2, Relch, Enah, Ip6k1, Dcp2, Slc30a10, Nectin4, Slc7a14, Ago1, Mmab,
Rcor3, Usp35, 6430548M08Rik, Sspn, Nipal3, Fcna, Dido1, Podxl, Anks1, Rspo4, Sh3bp5l, Dnajb2, Fbxo3, Thsd7a, C8ORF34, Tmem50b, Ltbp2, Srp19, Ark2c, Tbccd1, Ncor1, Qki, CNTD2, Ablim1, Col5a3,
Otud3, Dpysl3, Zc3h11a, Rprd1a, Crebzf, Dcaf17, Pdp1, Il20, Slc17a5, Arhgdib, Myb, Tfap2b, C1ORF27, Ralbp1, Tmem120b, Reep3, Tamalin, Parn, Dpysl5, FCGR3B, Wiz, Rpl23a, Depdc1a, Gpr156, Sohlh1,
Muc13, Syap1, Dock10, Tdrd6, Usf1, Pdcd6ip, Sarm1, Crebrf, Dnmt3a, Mpl, Fam107b, Gpd1, Abcb6, Gpld1, Arpc4, Ang, Snx22, Cited2, Plekhb1, Sp1, Prkci, Khnyn, Akr1d1, Ap3s2, Xylt1,
Rbak, Trafd1, Ccdc78, Ncmap, Hoxc6, Fcer1g, Irak1, Cog5, Tns1, Elf1, Rbbp4, Pou6f1, Alkbh5, Faxc, Kansl1l, Aifm2, Pou4f1, Pou3f4, Mpped1, Hycc2, Trim13, Slc25a36, Klhl24, Map3k7cl, Jazf1,
Alpk3, Zfp706, Slc12a1, Scarb2, Peak1, Dgkb, Rab27b, Gna12, Uevld, Mavs, Exoc2, Itgav, Hipk2, Dnal1, Srxn1, Zfp287, Rtl9, Bclaf1, Tlcd4, Srgap2, Tcf19, Acer3, Cd59a, Per2, Ints6,
Tbx18, Pkdcc, D5Ertd579e, Mknk2, Itgb5, Tnpo1, Rps6kb1, Ank1, Grin3a, Trappc10, Cd99l2, Gm14569, Insc, Vax2, Syngr1, Rbm42, Inka2, Reep1, Hace1, Bhlhb9, Sptlc3, Rptor, Ank3, Lgals8, Bend7,
Epg5, Zbed4, Anln, Tet3, Tmem128, Klhdc8b, Nfs1, Ccdc34, Zhx1, Slc2a13, Pnma8a, Gga3, Kif1b, Calb1, Tanc1, Col6a2, Sorcs2, Pygb, Pcdh19, Glis2, Mob1b, Pcdh11x, Emb, Zpld1, Pkd1,
Eda, Myoc, Emp2, Atp6ap2, Slc2a2, Slc25a4, Krtap10-10, Tmf1, Sbf1, Tnik, Ammecr1, Samd4, Rnf168, Mdga1, Tax1bp1, Abhd17b, Ccnjl, Pax6, Adgrf2, Kif26a, Tnfaip1, Trpm7, Plekhg7-ps1, C2ORF68, Dnajc30,
Zxda, Camsap1, Bmal1, Ppm1b, Srgap3, Pik3r3, Tada2b, Elp3, Syt13, Mab21l3, Gpr26, Kdm7a, Cd47, Pbxip1, Grem1, Plekhm3, Pde5a, Kcng1, Gjb2, Sgk1, ZNF483, Fcgr4, Mre11a, Msn, Gabpa,
Vipr1, Srp9, Dusp3, Pmp2, Prickle1, Snapc3, Zswim5, Btg1, Gck, Erbin, Cramp1, Slc25a35, Cnot6, Atp6v0a2, Ednra, Qsox1, Pik3cg, Onecut2, Dzip1, Usp12, Lman2, Scmh1, Foxn2, Ube2g1, Gosr1,
Tet2, Atg5, Szrd1, Usp13, Srgap1, Pgap1, Dip2c, Hoxa9, Dusp8, Tmem106b, Pwwp2b, Tbck, Dusp4, Nprl2, Pmpca, Mllt1, Mia3, Actn1, Kcnn3, C6ORF89, Spry3, Vash1, Lhfpl3, Hpgds, Glipr2,
Ccdc120, Polh, CXORF40A, Nudt19, Prkar1a, Sf3b3, Celf2, Lin7c, Tmem151b, Epb41l1, Arhgef28, Sowahd, Rfxap, Zbtb34, Scml4, Zc3h12c, Aqp1, Slc9a5, Rassf5, Rft1, Rsu1, Pcdh1, Sypl2, Rspo2, Pom121,
Sytl2, Kitl, S1pr3, Ywhag, Gbgt1, Rab5b, Kras, Ppp1r12b, Slc30a8, Zfp704, Wipf2, Sh3rf3, Camk2d, Lman1, Mfap3l, Acap3, Carns1, Prtg, Rrp15, Zscan2, Tapt1, Sbno1, CHST6, Fbxo47, Sppl3,
Sh3tc2, Dus4l, Zmym2, Igf1r, Eya3, Fcmr, Prr14l, Izumo4, Kcnq4, Ciapin1, Lmnb2, Slitrk1, Dip2a, Pde7b, Rbm43, Tmem106a, Creb1, Dtl, Tyw5, Retreg1, Cxcr5, Ahrr, Cd27, Egln1, Epb41l5,
Dcph1, Atp6v1a, Stn1, Zbtb43, Lef1, Lpin3, Adamts4, Baiap3, Tmem154, Ddx54, Dagla, Ndor1, Ncam1, Nudt16l1, Dnajc16, Agfg2, Borcs5, Pkia, Cacna1c, Cit, Rhbdd1, Npas3, Cd83, Ahcyl2, Wdtc1,
Apbb2, Dnajc14, Kcnc1, Polr1d, Ctdsp2, Dnm3, Ypel5, Smurf1, Lepr, KIAA1257, Slc35e2, Nek11, Btaf1, Aldh4a1, Rab2a, E2f4, Tnni1, Nacc1, Galnt16, Pcdhac1, Sgms2, Gdap2, Cpeb4, Svop, Pwwp2a,
Synj2bp, Kcnn1, Fip1l1, Cep41, Patj, Mid2, Selplg, Ttc33, Cracr2b, Idh3g, Hsd17b6, Prdx3, Trim14, Runx1t1, Bend4, Aff4, Tspan3, Actn2, TP63, Adcy2, Cmtr2, Spcs3, Tmprss13, Slc7a11, Slc6a2,
Elk4, Polk, Tbc1d24, Efr3b, Ugdh, Ppp1r13l, Pogk, Lmx1b, Cdcp2, Lmod1, Cd247, Tchp, Mzt1, C20ORF196, Zfp652, Mapk10, Nufip2, Lsmem1, Coro2a, Ptgfr, Tubb3, Slc39a10, Nadk, Cul3, C5ORF30,
C9orf72, Ptprb, Creb3l2, Itprid2, Kctd4, Cisd2, Srrm4, Scn4b, LINC01565, Zbtb49, Arpin, Lhcgr, Ak5, Vav3, Frmpd4, Dscc1, C21ORF58, Csrnp3, Chst10, Hdac4, STAG3L4, Kbtbd13, PCDH11Y, Hacd3, Lpgat1,
Azin1, Prss23, Kansl2, Slc25a34, Acer2, Imp3, Il2ra, Erg28, Sfxn3, Zdhhc3, Klhl29, C3ORF70, Asph, Sec62, Vcf1, Capns1, Agpat3, Gsdme, Amer1, Ptk2, Myrf, Cxcr3, Alg9, Ctif, Cln5,
Ccng2, C7ORF43, Tspan2, Gclc, Pmp22, Bin3, Gjc1, Exd1, Mapt, Kcnq3, Aldh1a2, Tfcp2l1, Dgkq, Sipa1l2, Aldh3a2, Erc2, Arrb1, Prdm4, C5ORF64, Slc35f1, Slc1a2, Cngb3, Hapln4, Shisal1, Gsc,
Rnf166, Cilk1, Katnip, Eif4h, Pnma3, Abca1, Olfm4, Pstpip2, Capza2, Washc4, Rcbtb2, Kcnk5, Oga, Prg4, Trrap, Csmd1, Kncn, St8sia3, Fkbp3, Inpp4a, Rab3b, Papss2, Ttyh3, Ildr1, Mmp19,
Prkab2, Il6st, C16ORF70, Klhl4, Sp8, Naa40, Lamp2, C15ORF38-AP3S2, Gorasp1, Top3a, POM121C, Plekhb2, C3ORF62, Baz2a, Trem1, Rab10, Rassf3, Myt1, Ccdc141, Awat2, Tgfb3, Slc6a12, Alox5ap, Septin9, Tbc1d12,
Shroom4, Frmd4a, Gabrp, Psd3, Smyd5, Gmppa, Tmem167, Nrbp2, Ccdc50, Sass6, Fhod1, Mmp9, Cgnl1, Rbms3, Aoc3, Slc6a4, Vgll3, Fam8a1, Pappa, Mpp7, Exoc7, Ppm1k, Neurl1b, Lypd6, Cyld,
Lair1, Ccdc186, Adcy1, Cand1, Gne, Rhobtb2, Pgbd5, Atp2a3, Fez1, Bod1, Zfp341, Nceh1, Kcnab1, Syt10, Mtfr1l, Il17rd, Ttbk2, Jph2, Zcchc24, Klhl20, Cftr, Zdhhc22, Elp5, Phf13, Fam167a,
Mpp2, Cdk6, Dctn5, Fmn1, Ino80d, Bcl2l14, Ube2ql1, Prr29, Syndig1l, FAM180B, Kdm6b, Cacfd1, Cav2, Nup50, Ahi1, Blcap, Pgp, Sfswap, Hoxa7, Stxbp5l, Cip2a, KIAA1147, Ptbp2, Bcl2, Adcy9,
Psen1, Stx16, Mmp16, Ttc39a, Kcnd1, Sdr42e1, Mier3, Nfat5, Septin11, Trim67, Sema4f, Lgalsl, Dcdc2a, Armc2, Pacs2, Cpt1a, Grsf1, Rnd2, Tub, Shisa5, Vnn1, Fmo2, Hgf, Bbx, Gfod2,
Sulf2, Rabl3, Ythdf3, Snap29, Itpripl2, Desi1, Ppp6c, Rabif, Mn1, Cbr4, Slc39a14, Lsamp, Nrxn2, Ssr1, Ppargc1b, Wwp2, Snrk, Psd4, Slc15a2, KIAA0040, Plekhg5, Cst9, Plk1, Golm2, Gramd2b,
Uchl5, Zic1, Cnp, Pabpc1l2a, C12ORF29, Fmnl3, Wasf2, Mtfr1, Cnot6l, Ninl, Naif1, Usp31, Tmem237, Tdrd5, DCAF16, Prrc2b, Zhx3, Pde2a, Nsmf, Zdhhc21, Nrg2, Adcyap1r1, Plxna2, Dnajc3, Arid5b,
Cnga3, Arih1, Mrps23, Kcnj10, Hapln3, Nsf, Smg1, Sprn, F13a1, Cacng4, Gcnt1, Pakap, Hnrnpu, Nfya, Eomes, Phox2a, Cers5, Tmem229b, Reps2, Smarcd1, Ipo9, Zc3h12b, Jmjd1c, Ppfia4, Gdap1,
Setd7, Lrrtm3, Vav2, Tex35, Fabp3, Surf4, Eif1, Inpp5e, Amotl2, Nefl, Wnk1, Foxl2, Tspan6, Sult4a1, Dcp1a, Jrk, Fndc3a, Cers2, Lox, Zfp217, Slc30a6, Eif4ebp2, Padi2, Pdpr, Brwd3,
Rgs6, Themis2, Serbp1, Muc20, Rnf220, Slc44a1, Ube3c, Hadhb, Rassf8, Sec63, Mras, Rilp, Triobp, Tmem47, Saxo6, Pde4c, Pdlim2, Senp2, Cetn3, Niban2, Txnl4a, Usf3, Mtus1, Aldh5a1, Cnksr2,
Ak4, Zfp655, Hmx1, Trmt10a, Glg1, Ptar1, Plxdc1, Gnat1, Ldlrap1, Flvcr1, Chml, Cntn2, Sertad2, Oxgr1, Tbc1d13, Maf, Phkg2, Irf2bp2, Tmprss4, Gpr153, Dennd4a, Isy1, Fscn1, Icosl, Tmod2,
Dhx36, Ube2q2, Smad3, ANKRD20A4, C21ORF62, Rimbp2, Cdh8, Atp7a, Nptx1, Mtr, Rbms2, Insr, Gls2, Fam216a, Pja2, Grk3, Senp5, Otud7b, Caln1, Mib1, Tyw2, Ca12, Cbx5, Entrep2, Nexmif,
Foxa2, Leprotl1, Rdh13, Nras, Sgcd, Ubash3b, Lig3, Pld5, Ndst1, Ehf, Reg4, Kcnma1, Nacc2, Jak2, Pbdc1, Gnl3l, Taf1, Tfec, Prmt2, Gli3, Phtf2, Pdk3, Ctsc, Sub1, Ripk1,
Tfap2e, Phactr2, Brap, Map3k13, Celf3, Abcd3, Morc3, Bnc2, Inpp5d, Hbs1l, Ptgfrn, Dio3, Igsf9b, Syncrip, Ptgis, Pcnp, Mex3a, Cnr1, Larp1, Stx17, Atm, Asf1a, Best2, Elmo1, Rflnb,
Glyctk, Cmtm4, Spock2, Maoa, Nanos1, Rab14, Zfp592, Cxcl11, C4ORF46, Drd2, Rab22a, Lonrf2, Ccdc89, Stxbp1, Cplx2, Cpeb1, Egln3, Zc3h4, Vps37a, Fhdc1, Fam76a, Wdr20, Manea, Eny2, Ss18l1,
Prdm10, Mtmr4, Lynx1, Klhl5, Smc1a, Zfp574, Ctnna1, Sufu, Gpatch2, Cldn2, Dyrk2, Sys1, Cpd, Rere, Ptgr1, Nherf2, Aph1b, Nkx3-1, Cldn16, F2rl2, Polr3b, Eif2b5, Seh1l, Spata6l, Fn1,
Myo5b, Mylip, Psmd9, Klf6, Adamts3, Tcf12, Prkaa2, Clcn3, Erbb4, Arf6, Itgb3, Prickle2, Commd8, Cxcl12, Pdgfrb, Arl8b, Mgat4a, Ubr1, Ubtd2, Srpk3, Dock4, Bcl2l15, Tmem245, Usp40, B3gnt5,
Slc7a10, Cmtm3, Plekha3, Gfpt2, Dsel, Map7d2, Igf2r, Bcl2l11, Cnnm1, Fndc9, Ywhab, Nhlrc3, Rnf169, Trdmt1, Enpp5, Reck, Cd81, Hic2, Gpr85, Snrnp25, Nsl1, Hipk4, Pex19, Gnpda2, Edn1,
Parp9, Rwdd4a, Vsir, Fbxl17, Dnajb13, Iqsec3, Xpo4, PNMA6A, Skp1, Cul4b, Mgat2, Ubr5, Ina, Ptger4, Sp6, Sox12, Mtf2, Sox10, Dlk2, Lif, Lifr, Adam12, Nebl, Tmed7, Pex13, Lpp,
Sdc2, Exph5, Snx24, Hook3, Smad2, Fbxw9, Snx19, Slc39a11, Rasd1, Lipa, Scfd2, Galnt7, Gid8, Ric8b, Aqp2, Ptcd2, Ppp2r5a, Cfl2, Pnma5, Snx21, Thoc3, Cox15, C20ORF203, Ptpa, Spart,
Arhgef37, Cacna1e, Cd44, Klhl21, Elf4, Eya2, Lsm11, Zc3h7b, Rbpms, Prkca, Lrrc55, Septin3, Cripto, Lhfpl1, Ihh, Ttpal, Dgke, Thap2, Capn1, Ccnd2, Zic4, Pafah1b1, Dnai4, HLA-DOA, Myo5a,
Atp10b, Rho, Arl6ip6, Pafah1b2, Arl15, Tcta, Cxadr, Brca2, Tsn, C6ORF120, Lgals9, Pcsk1, Astn1, Ypel2, Zfp24, Mcm10, Unc13b, Slc30a3, Rlim, Plekha6, Mal, Atp11a, Sox18, Rpe65, Alkbh1,
Uhrf1, Cystm1, KLLN, Dhrs13, Tat, Nxpe3, Ubn2, Dab2ip, Adgrl1, Elovl7, Purg, Pdlim4, Fbxo22, Midn, Nt5c3, C20ORF194, Mtpn, Hoxb9, Colgalt2, Tle5, Cux1, Rad51b, Mgll, Wfikkn2, Grik3,
Sbk1, Fbxl20, Stx11, Zxdc, Tec, Nr4a3, Casz1, Vkorc1l1, Nme9, Elfn2, Igsf10, Foxn3, Rnf135, ZNF189, Adamts14, Rnf217, Eps8l2, A1cf, Znhit6, Ppm1e, Ublcp1, Nln, Hoxc5, Fbxw5, Ankrd23, Serpinb13,
Fgf12, Maneal, Ccnd1, Cyyr1, Aak1, Ntrk2, Slc46a1, Grhl2, Grin2a, Pdcd6, Atxn7l1, Sestd1, Tcaf1, C17ORF102, Mbp, Stx3, Tnfsf15, Lrrtm4, Large2, Zbtb20, Fyco1, Ahctf1, Rbbp9, Il16, Trim32,
Dtna, Sgcb, Dazap2, Ro60, Eif5, Prdm2, Dpf2, Helz, Fbxo16, Pole3, Cadm4, Paip1, Kirrel3, Pofut1, F11r, KIAA1324, Pter, Parva, Slc1a3, Mlf1, Hoxd1, Ube2d2a, Ammecr1l, Stk39, Actr2,
Eif2s1, Daam2, Prr13, Hdac9, ZNF831, Clmn, Ptgr3, Clic6, Cep350, Pxdc1, Lcmt1, Nfia, Rbm33, Mme, Tox, Cep85, Edn2, Ece1, Pdp2, Icos, Arhgef7, Zyg11b, Hmbox1, Cab39, Arl5b,
E2f2, Itsn1, Zfand2b, Grm5, Topors, Pcsk5, Sgtb, Plxna4

Set: mmu-miR-1198-3p
